# DNA-binding transcription factor activity (GO:0003700)

Organism: Arabidopsis thaliana
Source: miEAA, GO Annotations indirect mature

microRNAs (17):
ath-miR156a-5p, ath-miR156d-5p, ath-miR156f-5p, ath-miR157a-5p, ath-miR159a, ath-miR160a-5p, ath-miR160b, ath-miR160c-5p, ath-miR164a, ath-miR164b-5p, ath-miR167a-5p, ath-miR167b, ath-miR169a-5p, ath-miR172b-3p, ath-miR172c, ath-miR172d-3p, ath-miR173-5p
